Set: Translation Factors WP110
Species: Caenorhabditis elegans
Database: WormEnrichr library WikiPathways 2018
Set type: genes taking part in a curated pathway

Genes (30):
- eef-1B.1 (putative elongation factor 1-beta/1-delta 1)
- eef-1G (putative elongation factor 1-gamma)
- efk-1 (Eukaryotic elongation factor 2 kinase)
- C37C3.2 (Eukaryotic translation initiation factor 5)
- eif-2alpha (Eukaryotic translation initiation factor 2 subunit 1)
- eif-2Balpha (Translation initiation factor eIF2B subunit alpha)
- eif-3.I (Eukaryotic translation initiation factor 3 subunit I;Serine-threonine kinase receptor-associated protein)
- erfa-1 (Eukaryotic peptide chain release factor subunit 1)
- egl-45 (Eukaryotic translation initiation factor 3 subunit A)
- eef-1A.2 (Elongation factor 1-alpha)
- ife-3 (Eukaryotic translation initiation factor 4E-3)
- eif-6 (Eukaryotic translation initiation factor 6)
- eif-3.D (Eukaryotic translation initiation factor 3 subunit D)
- pek-1 (Eukaryotic translation initiation factor 2-alpha kinase pek-1)
- eef-1B.2 (putative elongation factor 1-beta/1-delta 2)
- pab-1 (Polyadenylate-binding protein)
- eif-3.E (Eukaryotic translation initiation factor 3 subunit E)
- eif-3.F (Eukaryotic translation initiation factor 3 subunit F)
- eif-3.G (Eukaryotic translation initiation factor 3 subunit G)
- eef-2 (Elongation factor 2)
- eif-2Bgamma (Translation initiation factor eIF2B subunit gamma)
- eif-3.B (Eukaryotic translation initiation factor 3 subunit B)
- eif-3.H (Eukaryotic translation initiation factor 3 subunit H)
- eif-1.A (Eukaryotic translation initiation factor 4C)
- inf-1 (Eukaryotic initiation factor 4A)
- eif-2Bdelta (Translation initiation factor eIF2B subunit delta)
- eif-2beta (Eukaryotic translation initiation factor 2 subunit 2)
- iffb-1 (Eukaryotic translation initiation factor 5B)
- eef-1A.1 (Elongation factor 1-alpha)
- iff-1 (Eukaryotic translation initiation factor 5A;Eukaryotic translation initiation factor 5A-1;Translation elongation factor IF5A C-terminal domain-containing protein)
